Organism: Homo sapiens
Source: Harmonizome dataset GeneRIF Biological Term Annotations
Set type: biological term
Association: gene-biological term associations from literature-supported statements describing functions of genes
Measurement: association by literature curation

Genes (9):
F13A1, TGM2, TGM6, ITIH1, CPB2, PLEK, FGG, ITIH2, F13B

Set: xiiia
